Fatty Acid Elongation in Mitochondria
Mus musculus, SMPDB, Enrichment Map gene sets

Identifier: SMP0000054
Note: members projected from human orthologs

Genes (7):
Acaa2, Echs1, Hadha, Hadhb, Hsd17b10, Mecr, Ppt1
